# G protein-coupled purinergic nucleotide receptor activity

Organism: Mus musculus
Source: Gene Ontology annotations
Aspect: molecular function
Evidence codes: IBA biological aspect of ancestor; IEA electronic annotation; ISO sequence orthology

Combining with a purine nucleotide and transmitting the signal across the membrane by activating an associated G-protein; promotes the exchange of GDP for GTP on the alpha subunit of a heterotrimeric G-protein complex.

Genes annotated directly (11):
- Gpr171 (G protein-coupled receptor 171): enables, IBA
- Gpr34 (G protein-coupled receptor 34): enables, IBA
- Gpr87 (G protein-coupled receptor 87): enables, IEA; IBA; ISO
- P2ry1 (purinergic receptor P2Y, G-protein coupled 1): enables, IEA; ISO
- P2ry12 (purinergic receptor P2Y, G-protein coupled 12): enables, IEA; IBA
- P2ry13 (purinergic receptor P2Y, G-protein coupled 13): enables, IEA; IBA; ISO
- P2ry14 (purinergic receptor P2Y, G-protein coupled, 14): enables, IEA; IBA
- P2ry2 (purinergic receptor P2Y, G-protein coupled 2): enables, IEA
- P2ry4 (pyrimidinergic receptor P2Y, G-protein coupled, 4): enables, IEA
- P2ry6 (pyrimidinergic receptor P2Y, G-protein coupled, 6): enables, IEA
- Ptafr (platelet-activating factor receptor): enables, IBA

Identifier: GO:0045028
Synonyms: G protein coupled purinergic nucleotide receptor activity; G-protein coupled purinergic nucleotide receptor activity; purinergic nucleotide receptor activity, G protein coupled; purinergic nucleotide receptor activity, G-protein coupled
Parent terms: is a purinergic nucleotide receptor activity; is a G protein-coupled receptor activity
Child terms with annotated genes: G protein-coupled ADP receptor activity (3); G protein-coupled ATP receptor activity (1)
